Kinase: MAST1 (microtubule associated serine/threonine kinase 1)
Organism: Homo sapiens
Source: KEA3, prePPI library
Content: binding partners predicted by PrePPI

Interacting proteins (536):
CHUK, CAMK4, AGAP2, ERBB2, FYN, ANKRD35, PRKACG, MAP3K4, EGFR, ROR1, INVS, PKN3, ADRB2, TEX14, PLK1, PRKCZ, PPP1R12C, PARD6A, PSEN2, ASB4, AMHR2, CCNE1, PRKCA, CDK11B, STAT3,
YWHAG, HSPA5, DZANK1, RPS6KB1, MAP3K2, CSNK1G3, CLTC, PLA2G6, STKLD1, SH2B2, ANKFY1, MATK, BRSK1, USH1G, ANKRD53, GNAI2, ANKRD33, SHD, MYO3B, PRKCD, SRMS, RBBP4, ARHGAP10, PRAG1, PLK2,
KSR2, PIK3R4, MAP3K21, RAD23A, PTK6, SRC, CDK5R1, PRKAB1, MAP2K7, AKT3, PDLIM7, GIT2, GRB2, CASKIN1, CSK, CDK14, KDM4B, SGK2, MADD, DYRK1A, SUMO1, TONSL, PRKCE, TGFBR2, PDPK1,
PRKG2, NWD2, NRK, PHKG2, ASPG, ELAVL3, MAP2K2, ERBB3, RAPGEF3, PRKCH, CSNK1A1, NFKBIL1, FGFR4, MAP2K6, SBK1, TTBK1, NOS1, AKT2, MKNK2, SH3GL2, SCN10A, SH3GL3, CLK2, CARD14, MAPK8,
TYK2, RBM11, ARAF, MAPKAPK5, LMTK1, ATM, PRKAG2, PSKH2, PRKAR1B, MAP3K20, PTK2, GRK2, MAPK7, ERN2, SRPK1, PRKCQ, PKMYT1, A2M, MAP4K3, IFIT5, ECSIT, PRAM1, RPS6KA6, PRDX2, ANKRD42,
RIMS2, AP1M2, TRIB3, SQSTM1, STK32C, ERBB4, CDK6, CDKL1, CAMK2D, MYLK2, CDKN2A, CAMTA1, APP, AURKC, PRKAR2B, STK38L, DNAI2, PLK3, RHOA, MAP3K7, SRPK2, RNF32, MAP3K14, TNIK, PHACTR3,
MAP3K11, MAPK8IP2, CASK, SNTA1, HGS, SRPK3, DAPK1, ULK1, IBTK, PSMD4, ANKK1, PAK2, ASB14, MYC, PICK1, SHROOM3, NOTCH1, SIK1, ASZ1, TRIO, RPP30, RAB3A, MASTL, ANKRD65, JAK3,
SCYL2, NOTCH4, TAOK3, MINK1, DGKZ, MARK2, ITK, NPR1, HSP90AA1, STRN4, ANKRD34C, CSNK2A3, NEK10, PRKD2, TAOK1, TRPV5, ZDHHC13, TRAF2, FES, CDK5R2, PTK2B, CDK13, CSNK2A2, FEM1A, CDK5,
CAMK1, TAOK2, JAK2, PRKAA1, PRKAR2A, SNTB2, PAXIP1, PRKACB, RNLS, EPHB2, BCORL1, TGFBR1, DYNLL1, KANK3, ASB10, NHERF4, BTRC, MAST1, MAP3K5, AJAP1, CAMK2A, AGAP1, PRKCI, NIM1K, RAB3D,
TEC, VRK3, RIOK3, ILK, STK3, GRID2IP, CDK4, DVL2, IRAK1, EPHB1, IKBKE, TNNI3K, STK11, SGK3, PACSIN1, NEK3, ROCK1, SOCS3, GSK3A, WNK2, PPP1R12B, CLIP3, GRIP2, CAMKK1, DAPK3,
ANKRD39, HSPA4, CDK11A, CDKL5, CYP2C9, PRKD1, HSPA8, CDK16, EPHA8, BRAF, ABL2, EXOSC1, MYLK, ASB16, ANKS6, CTBP1, TLK1, MOS, ESPN, CDK1, GRK6, ASB9, EPHA10, CRK, PRKG1,
LRRK2, CDKN2D, ASB12, ALK, MAPK6, CDK18, DLG1, PPP1R16A, ASB18, NFKBID, TTBK2, SRSF1, ANKRD37, STK24, CSNK1G2, MAP4K1, ABTB2, OXSR1, STK32B, MAPK8IP3, PAK3, DCLK3, HIPK4, RPS6KB2, PRP4K,
ANK1, SHANK2, TRIB2, CAMKV, DYRK1B, STAMBPL1, STAT1, MYLK3, GUCY2D, ANKRD9, NEK6, SH3GL1, BRCA1, MAP2K3, PAK5, CIT, TESK1, MAP4K2, SFN, AURKA, CUL3, SOCS1, DAPK2, AGAP3, SNRK,
MAP3K8, ANKRD33B, CDC42BPB, CDK2, ACVR1B, NYAP1, KATNB1, ARRB2, MAPK4, AAK1, ANK2, RET, ANKRD34B, LATS2, FBXW4, CCND3, YWHAZ, BMPR1B, DVL1, CTNNB1, BSN, MARK3, IFIT3, GRK1, LIMK1,
GUCY2F, CAMK2B, MAP3K19, ABL1, CCNB1, MAST4, CDKL2, RPS6KA4, MAP3K6, DDR2, EPHB6, ANKS3, RAD23B, IGF1R, MAP3K10, STMN3, ULK2, TSSK3, RBL1, RPS6KA1, ABI1, ANKRD13B, PARD3, PTEN, FBXL12,
NEK9, YWHAQ, SDCBP, NRBP1, DMPK, MOK, GRK7, NTRK1, MIB2, TBCK, CSNK1E, PDGFRB, RAF1, PKN1, CSNK2A1, PLK5, SIK3, MELK, PNCK, IRAK2, TSSK1B, GCDH, CDC42BPA, MAPK8IP1, GRK5,
MAP3K1, SHANK1, ASB6, STK25, PRKACA, AKT1, MAP2K1, MAP4K5, PSKH1, CHEK1, NLK, IKBKB, SCYL1, GPANK1, PIM1, PAK6, CDC42BPG, RPS6KA3, PRKCG, BMX, HIPK3, NRARP, PAK4, FGFR2, CSNK1A1L,
RPS27A, MAST2, DNAJB1, NOS3, MAPK15, KALRN, STK38, RPS6KL1, DCLK2, ACVR1C, CLK4, TNK2, MAK, HSP90AB1, GRK4, MAPK12, MAPK11, STK33, DYNC1I2, NRBP2, CCND1, CDK15, PPP1R27, CSNK1D, NFKBIZ,
CAMK2G, APOE, LOXL4, CAMKK2, PIM2, MARK1, MKNK1, ESPNL, JAK1, CSNK1G1, PAK1, STK4, LATS1, NUAK1, MAST3, STK32A, ASB15, DCLK1, EZR, ACVR1, CYP2C8, ANKRD34A, TRIB1, PHKG1, MAPKAPK2,
BUB1, SBK2, YWHAE, GAK, NOTCH3, STK36, NCKIPSD, SPEG, PPFIA3, BLMH, ANKRD55, ACAP1, NEK8, STMN4, KSR1, RAC1, TSSK4, OGA, TSSK6, ERN1, RPS6KA5, CAMK1D, RPS6KA2, CDK9, MAPK1,
PPP1R12A, OBSCN, TSSK2, STK31, NFKB1, ANKRD24, FGFR3, BRSK2, STK40, CRKL, LIMK2, GSK3B, EP300, MAPK10, YWHAB, MAP3K3, EXOC6, NHERF1, MAPK3, MARK4, WNK3, CCNT1, PAN2, BMPR2, DIPK1B,
YWHAH, INSRR, EPHA1, CCNP, SPTAN1, CAMK1G, PRKCB, ANKS4B, LTK, LONP1, DVL3
